# Abnormal Ductus Venosus Valve Morphology MP:0013877

Organism: Mus musculus
Source: Enrichr library MGI Mammalian Phenotype Level 4 2024
Set type: genes associated with a phenotype
Resource: http://www.informatics.jax.org/

Genes (26):
Col4a2, Dmxl2, Ssr2, Syt1, Cog6, Trim45, Nsun2, H13, Npat, Adamts3, Pthlh, Flvcr2, Hmgxb3, Camsap3, Rala, Prmt7, Auts2, Adcy9, Mybphl, Ehbp1l1, Pth1r, Fut8, Capza2, Actn4, Celf4,
Crim1
